Organism: Homo sapiens
Source: Enrichr library PFOCR Pathways 2023
Set type: genes read from a pathway figure of a published paper
Resource: https://pfocr.wikipathways.org/

Genes (15):
APC BRAF CD4 GRB2 LAT LCK PKD2 PLCG1 RASGRP1 SOS1 TESPA1 THEMIS TRAF3IP3 VAV1 ZAP70

Set: PMC6437992 F1
Study: PMC6437992
